Organism: Homo sapiens
Source: Harmonizome dataset InterPro Predicted Protein Domain Annotations
Set type: protein domain
Association: protein-protein domain associations by sequence similarity to domain signatures
Measurement: association by computational motif search

Genes (105):
SFTPA1, CLEC4D, CLEC12B, CLEC4F, NCAN, VCAN, CHODL, CLEC2B, SUMF2, CLEC2L, COLEC11, CD72, CLEC1A, SUMF1, CLEC4C, PKD1, LAYN, LY75-CD302, CLEC7A, SELL, REG3G, COL4A4, CLEC3B, CD69, BCAN,
PLA2R1, CLEC1B, KLRF2, MBL2, ATRNL1, MRC2, CLEC6A, PRG2, LYVE1, KLRF1, SELE, ATRN, HAPLN2, CLEC9A, HAPLN1, COLEC12, CLEC4G, SELP, CD93, CLEC2A, CLEC4M, CLEC17A, SFTPA2, KLRC3, DGCR2,
OLR1, CLEC18B, PKD1L2, CD302, SUSD5, CD248, CLEC18C, FREM1, KLRB1, CD209, CLEC18A, COL4A1, REG4, KLRD1, COL18A1, CLEC12A, CLEC4E, COLEC10, SFTPD, PRG3, COL4A2, REG1A, KLRC4, HAPLN3, KLRC4-KLRK1,
KLRC1, CLEC14A, FCER2, TNFAIP6, CD44, COL4A5, REG1B, KLRC2, ASGR2, REG3A, MRC1, CLECL1, KLRG1, COL15A1, PKD1L3, THBD, CLEC4A, STAB1, CD207, STAB2, CLEC5A, CLEC11A, CLEC10A, COL4A6, CLEC3A,
COL4A3, CLEC2D, KLRG2, HAPLN4, ASGR1

Set: C-type lectin fold
Link: https://www.ebi.ac.uk/interpro/entry/IPR016187
